GO term: translation reinitiation
Species: Xenopus laevis
Database: Gene Ontology annotations
Description: A gene-specific translational control mechanism where the small ribosomal subunit remains attached to the mRNA following termination of translation, then resumes scanning on the same mRNA molecule and initiates again at a downstream start site. Reinitiation depends on de novo recruitment of the ternary complex that is required to recognize the next AUG codon.
Identifier: GO:0002188
Parent terms: is a cytoplasmic translational initiation
Aspect: biological process
Evidence codes: IEA electronic annotation

Genes annotated directly (2):
- mcts1.L (malignant T-cell amplified sequence 1 L homeolog): acts upstream of or within, IEA
- mcts1.S (malignant T-cell amplified sequence 1 S homeolog): acts upstream of or within, IEA
